# ER overload response (GO:0006983)

Organism: Rattus norvegicus
Source: miEAA, GO Annotations indirect mature

microRNAs (7):
rno-miR-181a-5p, rno-miR-30a-5p, rno-miR-30b-5p, rno-miR-30c-5p, rno-miR-34a-5p, rno-miR-378a-3p, rno-miR-378a-5p
